Set: RNMT
Species: Homo sapiens
Database: Harmonizome dataset Pathway Commons Protein-Protein Interactions
Description: RNA (guanine-7-) methyltransferase.  (NCBI Entrez Gene Database, 8731)
Link: http://www.ncbi.nlm.nih.gov/gene/8731
Set type: interacting protein
Association: protein-protein associations from low-throughput or high-throughput protein-protein interaction data
Measurement: association by data aggregation

Genes (902):
A1CF, ABCF1, ABT1, ACACA, ACLY, ACOT9, ACTB, ACTBL2, ADD1, ADD3, AHCY, AIFM1, AIMP1, AIMP2, AKAP8, ALB, ALDH3A2, ALKBH2, ALKBH5, ALYREF, AMPD1, ANKRD30B, AP2A1, AP2B1, AP2M1,
APEX1, API5, APTX, AQR, ARG1, ARHGEF2, ARID3A, ARID3B, ARRB1, ASCC2, ASCC3, ASF1A, ASF1B, ASPH, ATF2, ATG3, ATG4B, ATG7, ATIC, ATP1A2, ATP5F1A, ATP5F1B, AUH, BAG4, BANF1,
BCAS2, BCKDHA, BCLAF1, BPIFC, BRIX1, BUD23, BUD31, BYSL, C18orf32, C19orf53, C1QBP, C8orf33, CAD, CALD1, CALR, CAMK2G, CAMSAP3, CAND1, CAPRIN1, CBR3, CBS, CCAR1, CCDC124, CCDC59, CCDC88C,
CCT2, CCT3, CCT4, CCT5, CCT6A, CCT7, CDC5L, CELF1, CELF2, CENPV, CFAP410, CGGBP1, CHCHD1, CHD4, CIRBP, CKAP5, CKB, CLPB, CLTC, CLTCL1, CMAS, CMYA5, CNBP, CNN3, CNP,
COA6, COBLL1, COPS5, COXFA4, CPSF1, CPSF2, CPSF3, CPSF6, CPSF7, CSDE1, CSNK1A1, CSNK2B, CSTB, CSTF1, CSTF2, CSTF3, CTNND1, CTPS1, CTSA, CUL1, CUL2, CUL3, CUL5, CWF19L1, DAP3,
DARS1, DAZAP1, DBR1, DCUN1D1, DCXR, DDB1, DDB2, DDX1, DDX17, DDX18, DDX21, DDX24, DDX27, DDX39B, DDX3X, DDX3Y, DDX42, DDX46, DDX47, DDX5, DDX54, DDX55, DDX6, DECR1, DECR2,
DGAT2L7P, DHRS2, DHX15, DHX16, DHX30, DHX38, DHX57, DHX8, DHX9, DIS3, DIS3L2, DKC1, DNAAF4, DNAH1, DNAJA1, DNAJC10, DNAJC9, DPY30, DRG1, DSP, DTYMK, DUS3L, DUT, EEF1A1, EEF1A1P5,
EEF1A2, EEF1B2, EEF1E1, EEF1G, EEF2, EFTUD2, EHHADH, EIF2AK2, EIF2S1, EIF2S2, EIF2S3, EIF3A, EIF3B, EIF3C, EIF3D, EIF3E, EIF3F, EIF3G, EIF3H, EIF3I, EIF3K, EIF3L, EIF3M, EIF4A1, EIF4B,
EIF4E, EIF4EBP1, EIF4ENIF1, EIF4G1, EIF4H, EIF5A, EIF5B, EIF6, ELAVL1, EMG1, EML4, ENO1, ENO2, EPB41, EPB41L2, EPB41L5, EPRS1, ERH, ERI1, ESF1, ESRP2, EWSR1, EXOSC1, EXOSC10, EXOSC2,
EXOSC4, EXOSC5, EXOSC6, EXOSC7, EXOSC9, FARP1, FASN, FASTKD2, FAU, FBL, FEN1, FHOD1, FIP1L1, FLCN, FMR1, FN1, FNIP1, FOXK1, FTSJ3, FUBP1, FUBP3, FUS, FXR1, G3BP1, G3BP2,
GABARAP, GABARAPL2, GAPDH, GAR1, GEMIN5, GFAP, GLA, GMPPA, GNL3, GPC4, GPC6, GPKOW, GRB7, GRSF1, GRWD1, GSTP1, GTF2B, GTF2E1, GTF2E2, GTF2I, GTPBP1, GTPBP10, GTPBP4, GUF1, H1-0,
H1-10, H1-2, H1-4, H1-5, H2AC4, H2AZ2, H2BC13, H2BC21, H3-3A, H4C6, HACD3, HADHA, HADHB, HARS1, HARS2, HAT1, HDLBP, HECW2, HEXIM1, HEXIM2, HKDC1, HLA-B, HMGA1, HMGA2, HMGB1,
HMGB2, HMGB3, HNF4A, HNRNPA0, HNRNPA1, HNRNPA2B1, HNRNPA3, HNRNPAB, HNRNPC, HNRNPD, HNRNPDL, HNRNPF, HNRNPH1, HNRNPH2, HNRNPH3, HNRNPK, HNRNPL, HNRNPLL, HNRNPM, HNRNPR, HNRNPU, HNRNPUL1, HNRNPUL2, HP1BP3, HPRT1,
HS2ST1, HSCB, HSD17B10, HSD17B4, HSD17B8, HSDL2, HSP90AA1, HSP90AA2P, HSP90AB1, HSP90B1, HSPA1B, HSPA1L, HSPA4, HSPA5, HSPA6, HSPA7, HSPA8, HSPA9, HSPD1, HSPE1, HSPH1, IARS1, IGF2BP1, IGF2BP2, IGF2BP3,
IK, ILF2, ILF3, IMP3, IMPDH2, INTS3, IPO5, ISY1, KARS1, KBTBD6, KCNAB1, KCNAB2, KCNH2, KEAP1, KHDRBS1, KHSRP, KIF2A, KIFC1, KLF16, KPNA2, KPNB1, KRT1, KRT10, KRT13, KRT14,
KRT16, KRT2, KRT24, KRT5, KRT6C, KRT71, KRT75, KRT9, KYAT3, LAD1, LARP1, LARP1B, LARP4B, LARS1, LDHA, LDHB, LGALS3BP, LGMN, LIG3, LIN28B, LLGL1, LONP1, LRPPRC, LRRC47, LRRC59,
LSM1, LSM12, LSM14A, LSM14B, LSM2, LSM3, LSM4, LSM6, LSM7, LUC7L, LUC7L2, LUC7L3, LYAR, LYZ, MAP1S, MAP4, MAP4K4, MARCKS, MARCKSL1, MARK2, MARK3, MARS1, MATR3, MAZ, MCM3,
MCM5, MDH2, ME2, METTL1, METTL16, METTL17, MGME1, MGMT, MICU1, MIF, MOGS, MORF4L2, MOV10, MPG, MPHOSPH10, MPO, MPP2, MRM1, MRPL11, MRPL22, MRPS12, MRPS18B, MRPS2, MRPS23, MRPS9,
MSH2, MSH3, MSH6, MSI2, MTDH, MTHFD1, MTHFD1L, MTREX, MYBBP1A, NAA38, NAP1L1, NARS1, NARS2, NCOA7, NEDD4, NEK9, NELFA, NELFB, NELFCD, NELFE, NFATC2IP, NIP7, NIPSNAP1, NIPSNAP2, NKRF,
NME1, NME2, NMT1, NOA1, NOB1, NOC4L, NOLC1, NONO, NOP16, NOP2, NOP56, NOP9, NPLOC4, NPM1, NSMAF, NSRP1, NSUN2, NSUN4, NUCLEOLIN, NUDT1, NUDT16, NUDT16L1, NUDT21, NUP210, NUP88,
NXF1, P4HB, PABPC1, PABPC4, PABPN1, PARN, PARP1, PATL1, PATZ1, PBXIP1, PCBD1, PCBP1, PCBP2, PCBP3, PDF, PDHB, PDIA6, PDXK, PECR, PEG10, PEG3, PES1, PFN1, PGD, PHF3,
PIP4K2A, PLK1, PLOD1, PLRG1, PNKP, PNN, PNO1, POFUT2, POLB, POLD1, POLD2, POLD3, POLDIP3, POLG, POLG2, POLR1A, POLR1C, POLR2A, POLR2B, POLR2C, POLR2E, POLR2H, POLR3A, POLR3B, POLR3C,
POLR3D, POLR3E, POLR3F, POLRMT, POP1, POP4, POP5, PPA1, PPIA, PPP1CA, PPP1CC, PPP1R10, PPP2CA, PPP2R1A, PPP2R2B, PRDX1, PRDX2, PRDX3, PRDX4, PRH2, PRKAA1, PRKAG1, PRKCI, PRKCZ, PRKDC,
PRMT1, PRP4K, PRPF19, PRPF31, PRPF6, PRPF8, PRRC2A, PRRC2C, PSIP1, PSMB1, PSMC4, PSME3, PSPC1, PTBP1, PTBP3, PTCD1, PTRH2, PUF60, PUS1, PUS7, PUS7L, PWP1, QARS, QKI, RAB3GAP2,
RAMAC, RANBP6, RARS1, RASAL3, RAVER1, RBBP4, RBM10, RBM12, RBM14, RBM15, RBM19, RBM22, RBM26, RBM27, RBM28, RBM3, RBM39, RBM4, RBM42, RBMX, RBMXL2, RCBTB1, RCC1, RCN2, RECQL,
RFC1, RFC2, RFC3, RFC4, RFC5, RNASEH1, RNGTT, RO60, RPA1, RPA2, RPA3, RPF2, RPL10, RPL10A, RPL10L, RPL11, RPL12, RPL13, RPL14, RPL15, RPL17, RPL18, RPL18A, RPL19, RPL21,
RPL22, RPL23, RPL23A, RPL24, RPL26, RPL26L1, RPL27, RPL27A, RPL28, RPL3, RPL30, RPL31, RPL32, RPL35, RPL36, RPL36A, RPL37, RPL37A, RPL38, RPL4, RPL5, RPL6, RPL7A, RPL7L1, RPL8,
RPLP0, RPLP1, RPLP2, RPN1, RPP30, RPP38, RPS10, RPS11, RPS12, RPS13, RPS14, RPS15, RPS15A, RPS16, RPS17, RPS18, RPS2, RPS20, RPS21, RPS23, RPS24, RPS25, RPS26, RPS27, RPS28,
RPS29, RPS3, RPS3A, RPS4X, RPS4Y1, RPS4Y2, RPS5, RPS6, RPS7, RPS8, RPS9, RPSA, RPUSD2, RRP1, RRP12, RRS1, RSL1D1, RTCA, RTCB, RTRAF, RUVBL1, RXRB, SART1, SCAF11, SCAF4,
SDAD1, SDHA, SDHB, SEC23A, SEC23B, SEC24A, SEC24B, SEC24C, SEC31B, SERBP1, SF1, SF3A1, SF3A3, SF3B1, SF3B2, SF3B3, SF3B5, SFPQ, SGPL1, SHMT2, SLC25A3, SLC25A5, SLC25A6, SLIRP, SLK,
SMARCA5, SMARCAL1, SMARCB1, SMARCC1, SMU1, SMURF2, SND1, SNRNP200, SNRNP70, SNRPA, SNRPA1, SNRPB, SNRPB2, SNRPC, SNRPD1, SNRPD2, SNRPD3, SNRPE, SNRPG, SPATS2L, SPTAN1, SQSTM1, SREK1, SRP14, SRP9,
SRPRA, SRRM2, SRRT, SRSF1, SRSF10, SRSF11, SRSF2, SRSF3, SRSF4, SRSF5, SRSF6, SRSF7, SRSF9, SSB, SSBP1, SSR4, SSRP1, STAU1, STBD1, STRAP, STRBP, SUB1, SUPT4H1, SUPT5H, SUPV3L1,
SYMPK, SYNCRIP, SYNE1, TAF15, TARDBP, TARS2, TBC1D15, TBL2, TCP1, TEFM, TEX10, TFAM, TFB2M, TFG, TFPI, THAP11, THOC6, THRAP3, THUMPD1, THYN1, TIA1, TIAL1, TIMM50, TJP1, TJP2,
TMEM160, TMEM214, TNRC6B, TOE1, TOP1, TOX4, TPI1, TRA2A, TRA2B, TRAP1, TRIM25, TRIM28, TRIM56, TRMT112, TRMT2A, TRMT6, TRMT61A, TRMT61B, TSLIG2, TSLIG3A, TSLIG3B, TSLIG3C, TSN, TSR1, TSR2,
TUBA1C, TUBA4A, TUBB, TUBB1, TUBB2A, TUBB4B, TUFM, TXN, U2AF1, U2AF2, U2SURP, UBA52, UBAP2L, UBC, UHRF1, UNC80, UPF1, USP10, USP39, USP7, VARS2, VIM, WBP2, WDFY3, WDR6,
WDR77, XAB2, XPA, XRCC1, XRCC5, XRCC6, XRN2, YAE1, YBX1, YBX3, YTHDC2, YTHDF1, YTHDF2, YTHDF3, YWHAE, YWHAQ, YWHAZ, ZC2HC1A, ZC3H15, ZC3H4, ZC3HAV1, ZC3HAV1L, ZCCHC3, ZFP91, ZNF510,
ZNF787, ZRANB2
